Phenotype: abnormal multiciliated cell morphology
Species: Xenopus laevis
Database: Xenbase phenotype annotations
Description: Any unspecified morphological anomaly of the multiciliated cell, such as, for example, abnormal shape or colour.
Identifier: XPO:0102608
Synonyms: abnormal morphology of multiciliated cell

Genes whose perturbation gives this phenotype (4):
- kmt5b.L (lysine methyltransferase 5B L homeolog): morpholino injection PMID:37116939
- kmt5b.S (lysine methyltransferase 5B S homeolog): morpholino injection PMID:37116939
- kmt5c.L (lysine (K)-specific methyltransferase 5C L homeolog): morpholino injection PMID:37116939
- kmt5c.S (lysine (K)-specific methyltransferase 5C S homeolog): morpholino injection PMID:37116939
